Organism: Homo sapiens
Source: Harmonizome dataset COSMIC Cell Line Gene CNV Profiles
Set type: cell line
Association: gene-cell line associations by copy number variation of gene across cell lines
Measurement: copy number variation by microarray

High copy number (1033):
FAM76A, THEMIS2, FGR, AHDC1, FCN3, SYTL1, TMEM222, IFI6, CD164L2, PPP1R8, WASF2, LOC644961, WDTC1, SCARNA1, GPR3, MAP3K6, STX12, ZNF836, SYT3, SYT5, SHANK1, TNNT1, KCNA7, FTL, HDDC2,
ERVV-1, ERVV-2, TPD52L1, KIR3DX1, NUP62, NCR1, SIGLEC16, SIGLEC12, SIGLEC10, SIGLEC11, MIR125A, RNU6-64P, KLK2, KLK3, KLK4, KLK5, KLK6, KLK8, KLK9, NTF4, KLK12, KLK13, KLK10, KLK11, KLK14,
KLK15, HSPBP1, ZNF83, LIN7B, SNAR-F, IL11, CLDND2, CGB8, CGB5, CGB7, CGB1, CGB2, LAIR2, SLC6A16, ZNF628, SNAR-G1, SNAR-G2, TBC1D17, HSD17B14, GP6, RNU6-66P, IGFL1, HIF3A, ZNF701, DPT,
LRRC4B, ZNF813, CCDC8, KIR3DL3, LILRP2, ZNF816-ZNF321P, FUZ, LOC100129083, TMEM150B, CEACAM18, ZNF677, TPM3P9, SNORD88A, SNORD88B, SNORD88C, MIR99B, ZNF702P, TULP2, C19orf81, ZNF534, MIR4324, VSIG10L, TMEM86B, NAT14, KLKP1,
TRPM4, CGB3, FCAR, LHB, ZNF818P, PPP1R12C, PPP6R1, LINC00626, NLRP7, NLRP2, PPP5C, RDH13, CD33, ZNF321P, KMT5C, ZNF480, HRC, SNRNP70, ZNF766, ZNF761, DNAAF3, GYS1, BCAT2, MIR4749, RUVBL2,
ZNF347, SIGLEC17P, SHISA7, ETFB, PNKP, ZNF611, ZNF610, ATF5, NKG7, HAS1, UBE2S, BIRC8, LIM2, ZNF880, CLEC11A, SIGLEC8, SIGLEC9, SIGLEC6, SIGLEC7, LILRB4, LILRB1, ZNF808, ZNF816, MYBPC2, TMEM277P,
EMC10, IGLON5, PPFIA3, TNNI3, FAM90A27P, ZNF665, MIR769, EPS8L1, DHDH, ASPDH, IGFL3, IGFL2, IGFL4, PTOV1-AS1, SIGLECL1, RNF217, MED25, LOC101059948, AKT1S1, NAPSA, LILRA2, LILRA1, JOSD2, PNMA8B, PNMA8A,
MIRLET7E, IL4I1, C19orf73, PTOV1, BAX, FPR1, FPR2, PPP1R15A, DKFZP434J0226, KLK1, ZNF845, ZNF175, PTPRH, COX6B2, ISOC2, ZNF137P, TMEM238, CTU1, ACP4, ZNF578, BRSK1, PLEKHA4, PPP2R1A, C19orf48P, POLD1,
GARIN5A, GARIN5B, PGLYRP1, NUCB1, MIR4751, MIR4750, TMEM190, RPL28, MIR643, SPIB, VN1R2, VN1R4, GPR32, ZNF528, OPA3, ZNF114, CALM3, TRAPPC6A, TMEM160, SLC17A7, MIR1323, PPP1R13L, CDC42EP5, MEIS3, SNRPD2,
MARK4, CYTH2, AKR7A2P1, MIR523, MIR522, MIR525, BCL2L12, SYNGR4, MIR330, KLC3, NTN5, BSPH1, VSTM1, ZSWIM9, TEAD2, CCDC106, ZNF331, MIR150, FBXO46, SSC5D, SNAR-E, SNAR-D, MIR516B2, MIR516B1, MYADM,
OSCAR, NOSIP, EMP3, CLASRP, ERCC1, ERCC2, MIR518A2, SULT2A1, LAIR1, MIR372, MIR373, PRKD2, BICRA, NOP53, ZNF784, SNORD32A, PTGIR, MYPOP, ZNF473CR, DPRX, PIH1D1, ZNF541, DKKL1, AP2A1, KASH5,
DACT3, MIR520C, CABP5, MIR520A, MBOAT7, CCDC9, MIR521-1, MIR521-2, TTYH1, LMTK3, KCNC3, PLA2G4C, GNG8, MIR519D, ZNF473, SULT2B1, LIG1, FOSB, MIR320E, MIR642B, CARD8, SNORD23, FUT1, SNAR-B2, IRF2BP1,
DACT3-AS1, NPAS1, TSEN34, KCNJ14, GEMIN7, ZC3H4, MIR518A1, ADM5, SLC8A2, TSKS, ZNF296, PTPN7, GRWD1, SNORD34, SNORD33, MIR371B, SAE1, PPP1R37, NKPD1, SYMPK, MIR519A1, MIR519A2, NLRP5, NLRP8, NLRP13,
NLRP12, CACNG8, CACNG6, CACNG7, SNAR-C3, MIR526A2, MIR526A1, DBP, CD37, RCN3, MIR524, MIR527, TPRX1, BLOC1S3, MIR520H, MIR520F, MIR520E, LOC284379, RASIP1, PPP5D1P, SPACA4, SPHK2, TMC4, SNAR-A12, GRIN2D,
NOVA2, MIR516A2, MIR516A1, MIR517A, MIR517B, MIR517C, NAPA, TMEM143, MIR642A, CRX, CA11, ZNF616, CARD8-AS1, FCGRT, AP2S1, ALDH16A1, NDUFA3, SCAF1, VRK3, SELENOW, EML2, RPL13A, LILRB5, LILRB3, LILRB2,
SLC16A1, ARHGAP35, MIR520B, PTH2, ELSPBP1, CPT1C, CCDC61, KPTN, RRAS, QPCTL, MIR518C, MIR518B, MIR518E, MIR518D, MIR518F, RTN2, FOXA3, EHD2, MIR498, PRMT1, NANOS2, MIR526B, MIR1283-1, MIR1283-2, PRPF31,
SACK1E, SNAR-C4, SNAR-C2, NR1H2, EPN1, FGF21, KDELR1, NAPSB, LILRA4, LILRA5, LILRA3, BBC3, ODAD1, SBK2, MAMSTR, ZNF581, ZNF580, GPR4, SNAR-A1, IZUMO1, IZUMO2, U2AF2, RPS11, TFPT, IRF3,
PRRG2, CKM, MIR519E, MIR519B, MIR519C, CXCL17, PRKCG, ZNF579, RPL18, FLT3LG, MIR515-1, SNORD35A, SNORD35B, MYH14, MIR520G, MIR520D, ZNF28, FKRP, PRR12, CNOT3, LENG1, LENG9, LENG8, EXOC3L2, ZNF865,
FIZ1, PPM1N, TARM1, POLR1G, MIR4752, MIR3190, MIR3191, MIR5088, ARL8A, STRN4, GPR37L1, VASP, RPS9, NAPA-AS1, GIPR, SLC1A5, CEACAM1, MIR935, MIR512-2, ZNF524, RFPL4AL1, ETHE1, MIR4531, XRCC1, BCL3,
ZNF417, ZNF416, APOC4-APOC2, RFPL4A, LYPD4, LYPD3, PSG8, B9D2, RELB, ZNF841, LOC388553, PVR, KCNN4, ZNF428, RABAC1, IRGQ, IRGC, CTTNBP2NL, APOC2, APOC1, FKBP1AP1, ZNF549, ZSCAN4, SRRM5, ZNF134,
AXL, CEACAM19, CEACAM16, WNT2B, ZNF671, CD177, EXOSC5, ZNF211, SMG9, LOC100379224, ZNF530, MIR4323, LOC100505622, APOC1P1, TAFA3, DMRTC2, LRIG2, GRIK5, CEACAM20, CEACAM21, HNRNPUL1, ZNF649, DMWD, NLRP4, NLRP9,
NLRP11, RHOC, SNAR-A3, ATP1A3, B3GNT8, ZNF154, ZNF155, LGR6, ZNF613, ZNF615, ZNF614, ZNF552, ZNF550, ZNF551, ZNF234, ZNF230, TGFB1, CBLC, CLPTM1, ZNF814, ZNF587B, RSPH6A, CYP2A13, ARHGEF1, ZNF749,
ZNF284, SIX5, ZNF587, ZNF586, PLAUR, PTPRVP, FPR3, ZNF432, TMEM91, RPS19, DMPK, TEX101, CYP2F1, CD79A, CEACAM22P, CCDC97, ZNF574, ZNF575, ZNF576, ZNF577, ZNF776, ZNF772, ZNF773, LOC643441, ZIK1,
PHLDB3, BCKDHA, PPM1J, CYP2S1, PINLYP, PRG1, ZNF350, POU2F2, MIR4256, DMAC2, IGSF23, ST7L, CEACAM3, CEACAM5, CEACAM4, CEACAM7, CEACAM6, CEACAM8, BCAM, ZNF221, ZNF222, ZNF223, ZNF224, ZNF225, ZNF226,
ZNF227, VN1R1, CADM4, ZNF837, ZNF418, C19orf18, ZNF497, ZNF274, LOC100128398, ZSCAN18, ZNF544, TOMM40, ZNF8, ZSCAN1, ZNF132, CHMP2A, APOE, TRIM28, CYP2B6, SLC27A5, LOC646862, A1BG-AS1, A1BG, ZNF324B, ZNF324,
ZSCAN22, ZNF233, ZBTB45, NECTIN2, ZNF584, ZNF329, ZNF256, MIR4754, ZNF446, LINC00662, ZNF606, RPS5, CYP2G1P, NUMBL, MIA-RAB4B, CYP2A7, RAB4B-EGLN2, TBCB, ITPKC, EGLN2, ACTMAP, ZNF180, ZNF235, COQ8B, ZNF285,
SNRPA, RAB4B, POLR2I, OVOL3, MIA, ZNF229, UPK1A, U2AF1L4, NFKBID, ZNF146, NPHS1, SYNE4, UPK1A-AS1, APLP1, ZNF565, ETV2, LOC100134317, ZBTB32, HCST, HAUS5, PSENEN, KMT2B, LIN37, ARHGAP33, PRODH2,
THAP8, KIRREL2, SDHAF1, KRTDAP, LRFN3, COX6B1, CLIP3, HSPB6, ALKBH6, RBM42, WDR62, IGFLR1, TYROBP, BCL2L15, SCN1B, PTPN22, ZFP14, HPN, OLFML3, ZNF540, AP4B1, AZGP1P1, HAMP, RSBN1, ZKSCAN1,
LSR, LOC644189, HPN-AS1, AP4B1-AS1, CD22, FXYD7, FXYD5, FXYD3, FXYD1, SHKBP1, ZNF569, ZNF566, DCLRE1B, ZNF260, LOC728752, ZFP82, HIPK1, LGI4, ZNF793, AZGP1, USF2, LOC100128682, FAM187B, TMEM147, ZNF571-AS1,
LOC100506469, FFAR2, LTBP4, GAPDHS, MAG, MIR5196, ZNF570, ZNF571, DMKN, SBSN, PHTF1, ATP4A, MAGI3, LINC00665, FFAR1, ZNF527, GRAMD1A, GJC3, ZNF655, TRIM4, TSLIG3C, CYP3A5, LRP3, SPRED3, PPP1R14A,
RASGRP4, ZNF789, PSMD8, KCNK6, ZKSCAN5, ATP5MF, OR2AE1, CYP3A43, GGN, ZNF394, ZFP30, SPINT2, YIF1B, PTCD1, CPSF4, RHPN2, ZSCAN25, ZBED8L, ZNF792, C19orf33, ATP5MF-PTCD1, WDR88, DPF1, CYP3A7-CYP3A51P, CATSPERG,
CYP3A7, CYP3A4, GPATCH1, FAAP24, BUD31, SLC7A10, CHST8, ZNF302, ACTN4, KCTD15, UBA2, ZNF599, PDAP1, IFNL4, DPPA2P3, SPTBN4, SCGB2B3P, SYCN, EIF3K, MAP4K1, ZNF30, LGALS7, NCCRP1, ACP7, ZNF181,
MED13, SCGB1B2P, SCGB2B2, WTIP, ARPC1B, ARPC1A, RYR1, LOC400685, CAPN12, PAK4, MYH16, IFNL2, IFNL3, CEP89, LINC00904, FBXO17, NFKBIB, HNRNPL, MRPS12, TDRD12, SLC7A9, ECH1, ZNF781, CEBPA, CEBPG,
RINL, KPNA7, PDCD5, BLVRB, CEBPA-DT, SMURF1, SARS2, SIRT2, LOC647323, ANKRD27, ZNF507, RGS9BP, LOC400684, PEPD, LOC100505835, DPY19L3, FBXO27, LINC00906, PLD3, HIPK4, NUDT19, PRX, SERTAD1, SERTAD3, C19orf47,
MIR641, CCNP, TTC9B, MAP3K10, ZNF706, AKT2, UQCRFS1, LRFN1, IFNL1, AZIN1, LINC03103, MIR5680, UBR5, RRM2B, GMFG, NCALD, ZNF780A, ZNF780B, FBL, SAMD4B, LGALS13, LEUTX, SUPT5H, ODF1, MIR4530,
DLL3, ZNF546, EID2B, TIMM50, ZFP36, TSHZ3, PSMC4, FCGBP, DYRK1B, MED29, PLEKHG2, RPS16, EID2, PAF1, SELENOV, LGALS16, LGALS14, LGALS17A, CLC, ZNF536, LOC100129935, GRHL2, PLEKHF1, POP4, C19orf12,
VSTM2B, LOC284395, URI1, CCNE1, LOC284344, SIGLEC14, PSG4, AKAP13, KIR3DL1, KIR2DL4, KIR2DS4, SIGLEC5, KIR2DL3, KIR2DL1, NKAIN2, ZNF415, KLK7, KIR3DL2, ZNF160, ZNF765, ZNF320, ZNF468, ZNF600, ZNF525, ZNF787,
FUT2, ZNF667-AS1, PAFAH1B3, MEGF8, GALP, ZNF582-DT, ZNF667, ZSCAN5A, ZSCAN5B, TMEM145, ZNF583, ZNF582, PRR19, ZNF444, ZNF835, SMIM17, ZNF471, ZNF470, C5AR2, C5AR1, DHX34, CIC, CNFN, FUT2BP, LIPE,
ZFP28, ZNF71, LOC100289650, PSG6, PSG9, LILRA6, ZNF304, ZNF419, LYPD5, ERF, ZIM2, ZIM3, PEG3-AS1, TRAPPC2B, CAPZA1, ZNF547, ZNF543, ZNF548, AURKC, LIPE-AS1, GSK3A, ZNF404, MIMT1, ZNF264, PEG3,
ZNF45, ZNF805, MOV10, DUXA, USP29, ZNF17, ZNF283, DEDD2, ZNF460, LOC100505715, ZNF526, FFAR3, PSG11, PSG7, PSG5, PSG3, PSG1, PSG10P, MZF1, LOC100131691, PSG2, ZNF135, UBE2M, GATA6, CYP2A6,
CAPNS1, COX7A1, ZNF829, ZNF345, ZNF585A, ZNF585B, ZNF383, ZNF790, LOC284412, ZNF790-AS1, ZNF850, ZNF420, ZNF568, ZNF875, ZNF382, ZNF567, ZNF461, ZNF529, NSFP1, LRRC37A2, LGALS4, LRRC37A, LGALS7B, NSF, ARL17A,
SIPA1L3, LOC644554, WDR87, ZNF573, LOC100631378, ZNF607, CCAT1, POU5F1B

Low copy number (11):
- GOLGA8B (golgin A8 family member B)
- C10orf55 (chromosome 10 putative open reading frame 55)
- CAMK2G (calcium/calmodulin dependent protein kinase II gamma)
- PLAU (plasminogen activator, urokinase)
- VCL (vinculin)
- AP3M1 (adaptor related protein complex 3 subunit mu 1)
- ADK (adenosine kinase)
- PDE4D (phosphodiesterase 4D)
- MIR4767 (microRNA 4767)
- PUDP (pseudouridine 5'-phosphatase)
- STS (steroid sulfatase)

Gene set: GCIY
A immortal human stomach-derived cell line cell that has the characteristics: Stomach cancer (Borrmann IV). Mutin, CA19-9, CEA, alphafetoprotein positive Cell growth is slow. (Cell Line Ontology, CLO_0050793)
